FREM2 (Homo sapiens): relations recorded in curated interaction databases

FREM2 interacts with ADAMTS13 (BioGRID) [PMID 33961781]; ADAMTS17 (BioGRID) [PMID 33961781]; BAGE2 (BioGRID) [PMID 33961781]; BMAL2 (IntAct/BioGRID) [PMID 28514442]; C2CD4B (BioGRID) [PMID 33961781]; CALR3 (BioGRID) [PMID 26186194]; CEACAM8 (BioGRID) [PMID 33961781]; CHST8 (BioGRID) [PMID 26186194]; CMA1 (BioGRID) [PMID 33961781]; CTSG (IntAct/BioGRID) [PMID 26186194, 28514442]; CXCL16 (BioGRID) [PMID 33961781]; DCANP1 (BioGRID) [PMID 33961781]; DDX39A (BioGRID) [PMID 26186194]; DEFA5 (IntAct/BioGRID) [PMID 28514442, 33961781]; DKKL1 (IntAct/BioGRID) [PMID 28514442, 33961781]; DNASE2B (BioGRID) [PMID 26186194]; DTWD2 (BioGRID) [PMID 26186194]; FCGR1A (IntAct/BioGRID) [PMID 28514442, 33961781]; FREM1 (IntAct) [PMID 29688405]; HNRNPA1 (IntAct/BioGRID) [PMID 30021884]; HNRNPCL2 (IntAct/BioGRID) [PMID 30021884]; HYOU1 (BioGRID) [PMID 33961781]; INSL6 (BioGRID) [PMID 33961781]; KLK5 (BioGRID) [PMID 26186194]; LAG3 (BioGRID) [PMID 33961781].
FREM2 interacts with LECT2 (BioGRID) [PMID 33961781]; LGALS1 (BioGRID) [PMID 33961781]; LIPH (BioGRID) [PMID 26186194]; MRPS17 (BioGRID) [PMID 33961781]; NXPH2 (IntAct/BioGRID) [PMID 26186194, 28514442, 33961781]; PCDHGB1 (IntAct/BioGRID) [PMID 28514442, 33961781]; PDGFB (IntAct/BioGRID) [PMID 28514442, 33961781]; POLR2A (BioGRID) [PMID 33961781]; PSG8 (IntAct/BioGRID) [PMID 28514442, 33961781]; RNF123 (BioGRID) [PMID 29676528]; RPL28 (IntAct/BioGRID) [PMID 28514442]; RYK (BioGRID) [PMID 21875946, 33961781]; SCGB1D1 (IntAct/BioGRID) [PMID 28514442, 33961781]; SEC61B (BioGRID) [PMID 34079125]; ST8SIA4 (IntAct/BioGRID) [PMID 28514442, 33961781]; TAFA2 (BioGRID) [PMID 33961781]; TAFA4 (IntAct/BioGRID) [PMID 28514442, 33961781]; TAFA5 (BioGRID) [PMID 33961781]; TAFAZZIN (BioGRID) [PMID 26186194]; TIMP3 (BioGRID) [PMID 33961781]; TNF (BioGRID) [PMID 26186194]; TRAF2 (IntAct/BioGRID) [PMID 30561431]; TRIM67 (BioGRID) [PMID 36215168]; TRIM68 (BioGRID) [PMID 33961781]; UCN3 (BioGRID) [PMID 33961781].
FREM2 interacts with WDR76 (BioGRID) [PMID 31353912]; XAGE1A (IntAct/BioGRID) [PMID 28514442]; XAGE1B (IntAct/BioGRID) [PMID 28514442]; ZBBX (IntAct/BioGRID) [PMID 28514442, 33961781].
FREM2 is in a complex with FREM1 (CORUM) [PMID 16880404].